# pial

Organism: Homo sapiens
Source: Harmonizome dataset GeneRIF Biological Term Annotations
Set type: biological term
Association: gene-biological term associations from literature-supported statements describing functions of genes
Measurement: association by literature curation

Genes (7):
RAMP2 GFAP KDR RAMP3 CALCRL RAMP1 LAMC3
